GO term: mitophagy
Species: Candida tropicalis MYA-3404
Database: Gene Ontology annotations
Description: The selective autophagy process in which a mitochondrion is degraded by macroautophagy.
Identifier: GO:0000423
Synonyms: macromitophagy
Parent terms: is a autophagy of mitochondrion; is a macroautophagy
Aspect: biological process
Evidence codes: IEA electronic annotation

Genes annotated directly (3):
- CTRG_00217 (autophagy protein): acts upstream of or within, IEA
- CTRG_01393 (uncharacterized protein): acts upstream of or within, IEA
- CTRG_05036 (uncharacterized protein): acts upstream of or within, IEA
